# Bardet-Biedl syndrome 15

Organism: Xenopus tropicalis
Source: Alliance of Genome Resources disease annotations
Evidence codes: IEA electronic annotation

A Bardet-Biedl syndrome that has material basis in homozygous mutation in the WDPCP gene on chromosome 2p15.

Associated genes (1):
- wdpcp (WD repeat containing planar cell polarity effector): implicated via orthology, IEA based on WDPCP (Hsa)

Identifier: DOID:0110137
Synonyms: BBS15
Parent terms: is a Bardet-Biedl syndrome
